Phenotype: increased cell population growth on sorbitol carbon source
Species: Schizosaccharomyces pombe
Database: PomBase single-locus phenotype annotations
Description: A vegetative cell population growth phenotype in which cell growth is increased relative to normal in a medium containing sorbitol as the carbon source.
Identifier: FYPO:0008115
Parent terms: is a increased vegetative cell population growth

Genes whose perturbation gives this phenotype (1):
- pkd2 (plasma membrane TRP-like calcium ion channel Pkd2): pkd2+ (wild_type, Knockdown, cell growth assay) PMID:15537393
